GO term: protein tyrosine phosphatase activator activity
Species: Canis lupus familiaris
Database: Gene Ontology annotations
Description: Binds to and increases the activity of a phosphotyrosine phosphatase, an enzyme which catalyzes of the removal of a phosphate group from a tyrosyl phenolic group of a protein.
Identifier: GO:0008160
Parent terms: is a protein phosphatase activator activity
Aspect: molecular function
Evidence codes: IEA electronic annotation

Genes annotated directly (2):
- PTPA (protein phosphatase 2 phosphatase activator): enables, IEA
- IGFBP3 (insulin like growth factor binding protein 3): enables, IEA
